microRNA set: MRC2
Species: Homo sapiens
Database: miEAA, NPInter mature

microRNAs (11):
- hsa-miR-4256
- hsa-miR-16-1-3p
- hsa-miR-937-3p
- hsa-miR-1911-3p
- hsa-miR-1825
- hsa-miR-4314
- hsa-miR-330-3p
- hsa-miR-589-3p
- hsa-miR-326
- hsa-miR-512-3p
- hsa-miR-1913
